positive regulation of photoreceptor cell differentiation (GO:0046534)
Mus musculus, miEAA, GO Annotations indirect mature

microRNAs (11):
- mmu-miR-344d-3p
- mmu-miR-344e-3p
- mmu-miR-425-5p
- mmu-miR-126a-5p
- mmu-miR-410-3p
- mmu-miR-669a-3-3p
- mmu-miR-669a-3p
- mmu-miR-17-5p
- mmu-miR-210-3p
- mmu-miR-669o-3p
- mmu-miR-1912-3p
